Lung-adventitial cell
Homo sapiens, Harmonizome dataset Tabula Sapiens Gene-Cell Associations

adventitial cell from lung associated with CL_0002503 (Tabula Sapiens)

Set type: cell type
Association: gene-cell type associations by differential expression of gene across cell types
Measurement: gene expression by RNA-seq

Genes (100):
PRPS2, TIMP1, TPM1, ABCA3, PEBP4, HACD1, NAPSA, NREP, ZG16B, KHK, CSTB, SLC8A1, CCDC80, RAB11FIP3, BAMBI, ROM1, TMEM38A, SLC25A4, TXNDC5, APOC1, SFTA2, LAPTM4B, PBLD, NEBL, SLC13A3,
GSTM3, NAV1, CRYZ, MLLT11, AK4, AKR1B1, OBSCN, CRYAB, EMC10, FLNC, PFKP, MACROD2, CACNB2, CPS1, PLA2G1B, CLIC3, LPCAT1, SERPINE2, CSTA, FILIP1, PDZK1IP1, CMBL, ALDH1B1, BHMT2, LRRK2,
RND2, COL1A1, SLC16A4, PEG10, CRYL1, PPP1R12B, HHIP, TMOD1, SNTA1, SFTPB, GCHFR, FN1, NKX3-1, SFRP4, ISYNA1, FADS2, FDX1, WNT5B, MDH1, PRICKLE1, SERPINE1, HOPX, FGF18, FABP3, ESR1,
SOX12, ALDH4A1, DACT3, LRRC49, DUOX1, SERPINA3, CCDC28B, SC5D, MUC1, SLC16A9, NEURL2, NEXN, RAMP1, MUC12, NES, NAT14, TMEM158, TET1, MYH11, BDH2, PDLIM5, TNFAIP6, C4BPA, GAS1, HILPDA
